positive regulation of innate immune response (GO:0045089)
Homo sapiens, miEAA, GO Annotations indirect mature

microRNAs (514):
hsa-miR-3977, hsa-miR-6501-3p, hsa-miR-216b-3p, hsa-miR-495-5p, hsa-miR-7-5p, hsa-miR-302d-3p, hsa-let-7d-5p, hsa-miR-20b-5p, hsa-miR-5001-3p, hsa-miR-3652, hsa-miR-6890-5p, hsa-miR-6881-3p, hsa-miR-5703, hsa-miR-4435, hsa-miR-214-3p, hsa-miR-5189-3p, hsa-miR-142-3p, hsa-miR-6805-5p, hsa-miR-3606-3p, hsa-miR-335-5p, hsa-miR-5586-3p, hsa-miR-4678, hsa-miR-4713-5p, hsa-miR-6134, hsa-miR-4438,
hsa-miR-6888-5p, hsa-miR-4325, hsa-miR-520c-3p, hsa-miR-1260a, hsa-miR-7151-3p, hsa-miR-6128, hsa-miR-4701-5p, hsa-miR-15a-3p, hsa-miR-6788-5p, hsa-miR-891b, hsa-miR-374a-5p, hsa-miR-1288-5p, hsa-miR-6799-3p, hsa-miR-4716-5p, hsa-miR-500b-5p, hsa-miR-5189-5p, hsa-miR-939-3p, hsa-miR-502-5p, hsa-miR-588, hsa-miR-548s, hsa-miR-4786-5p, hsa-miR-4524b-5p, hsa-miR-3157-5p, hsa-miR-4637, hsa-miR-526b-5p,
hsa-miR-624-5p, hsa-miR-7106-3p, hsa-miR-513a-3p, hsa-miR-6715b-3p, hsa-miR-7977, hsa-miR-320a-3p, hsa-miR-1304-3p, hsa-miR-4279, hsa-miR-3187-3p, hsa-miR-548az-5p, hsa-miR-504-3p, hsa-miR-6085, hsa-miR-302a-3p, hsa-miR-532-3p, hsa-miR-548aw, hsa-miR-3150b-3p, hsa-miR-5193, hsa-miR-616-5p, hsa-miR-484, hsa-miR-7106-5p, hsa-miR-7155-3p, hsa-miR-9500, hsa-miR-1910-5p, hsa-miR-505-3p, hsa-miR-640,
hsa-miR-302f, hsa-miR-3074-5p, hsa-miR-1915-5p, hsa-miR-6783-3p, hsa-miR-6885-3p, hsa-miR-6769b-5p, hsa-miR-4524b-3p, hsa-miR-4500, hsa-miR-6848-5p, hsa-miR-6080, hsa-miR-500a-5p, hsa-miR-223-3p, hsa-miR-4738-3p, hsa-miR-4668-3p, hsa-miR-10a-5p, hsa-miR-1228-3p, hsa-miR-3714, hsa-miR-206, hsa-miR-16-5p, hsa-miR-4434, hsa-miR-92a-2-5p, hsa-miR-526b-3p, hsa-miR-6787-3p, hsa-miR-4674, hsa-miR-6846-5p,
hsa-miR-374b-3p, hsa-miR-29b-3p, hsa-miR-3651, hsa-miR-4274, hsa-miR-4641, hsa-miR-192-5p, hsa-miR-6791-3p, hsa-miR-212-5p, hsa-miR-6847-5p, hsa-miR-103a-2-5p, hsa-miR-6858-5p, hsa-miR-155-5p, hsa-miR-4437, hsa-miR-620, hsa-miR-541-3p, hsa-miR-186-5p, hsa-miR-744-3p, hsa-miR-4524a-5p, hsa-miR-3183, hsa-miR-149-3p, hsa-miR-3689a-3p, hsa-miR-892c-5p, hsa-miR-4531, hsa-let-7g-5p, hsa-miR-6859-5p,
hsa-miR-6849-3p, hsa-miR-4726-3p, hsa-miR-203b-3p, hsa-miR-1267, hsa-miR-7855-5p, hsa-miR-3156-3p, hsa-miR-19b-3p, hsa-miR-6860, hsa-let-7g-3p, hsa-miR-4487, hsa-miR-548ac, hsa-miR-506-5p, hsa-miR-6821-3p, hsa-miR-4470, hsa-miR-335-3p, hsa-miR-6501-5p, hsa-miR-3155b, hsa-miR-7976, hsa-miR-3689d, hsa-miR-629-3p, hsa-miR-6749-3p, hsa-miR-21-5p, hsa-miR-759, hsa-miR-301a-3p, hsa-miR-6779-5p,
hsa-miR-8081, hsa-miR-5002-3p, hsa-miR-371b-5p, hsa-miR-875-3p, hsa-miR-8086, hsa-miR-7703, hsa-miR-4421, hsa-miR-6736-3p, hsa-miR-367-3p, hsa-miR-6793-3p, hsa-miR-3934-5p, hsa-miR-4698, hsa-miR-6791-5p, hsa-miR-298, hsa-miR-1200, hsa-miR-6883-5p, hsa-miR-146b-3p, hsa-miR-6829-5p, hsa-miR-520d-3p, hsa-miR-188-3p, hsa-miR-548aj-3p, hsa-miR-136-3p, hsa-miR-4275, hsa-miR-1915-3p, hsa-miR-6780a-5p,
hsa-miR-3614-5p, hsa-miR-6785-5p, hsa-miR-3690, hsa-miR-4308, hsa-miR-513c-3p, hsa-miR-3128, hsa-miR-519a-3p, hsa-miR-4326, hsa-let-7a-5p, hsa-miR-520a-3p, hsa-miR-6853-5p, hsa-miR-520g-3p, hsa-miR-3915, hsa-miR-1285-3p, hsa-miR-4282, hsa-miR-7856-5p, hsa-miR-877-3p, hsa-miR-4772-3p, hsa-miR-32-5p, hsa-miR-93-5p, hsa-miR-3136-3p, hsa-miR-5089-5p, hsa-miR-98-5p, hsa-miR-766-3p, hsa-miR-4471,
hsa-miR-30c-2-3p, hsa-miR-181a-5p, hsa-let-7c-5p, hsa-miR-7110-3p, hsa-miR-8059, hsa-miR-4477b, hsa-miR-558, hsa-miR-1203, hsa-miR-4283, hsa-miR-612, hsa-miR-8084, hsa-miR-3179, hsa-miR-4423-5p, hsa-miR-6506-5p, hsa-miR-328-3p, hsa-miR-6790-3p, hsa-miR-512-3p, hsa-miR-30e-5p, hsa-miR-3155a, hsa-miR-6769a-5p, hsa-miR-363-3p, hsa-miR-215-5p, hsa-miR-7158-3p, hsa-miR-196a-3p, hsa-miR-4458,
hsa-miR-6780a-3p, hsa-miR-30a-5p, hsa-miR-5704, hsa-miR-4295, hsa-miR-429, hsa-miR-106a-5p, hsa-miR-548d-3p, hsa-miR-302b-3p, hsa-miR-4292, hsa-miR-4468, hsa-miR-3135b, hsa-miR-519d-3p, hsa-miR-302c-5p, hsa-miR-5582-3p, hsa-miR-20a-5p, hsa-miR-106b-5p, hsa-miR-4731-5p, hsa-miR-6840-3p, hsa-miR-4762-5p, hsa-miR-1260b, hsa-miR-99a-5p, hsa-miR-520e-3p, hsa-miR-1248, hsa-miR-4784, hsa-miR-24-3p,
hsa-miR-665, hsa-miR-4284, hsa-miR-764, hsa-miR-26b-5p, hsa-miR-200a-3p, hsa-miR-6778-3p, hsa-miR-576-5p, hsa-miR-4683, hsa-miR-4257, hsa-miR-431-5p, hsa-miR-3185, hsa-miR-1253, hsa-miR-6836-3p, hsa-miR-6844, hsa-miR-34a-5p, hsa-miR-1255a, hsa-miR-6512-3p, hsa-miR-6873-3p, hsa-miR-191-3p, hsa-miR-378a-5p, hsa-miR-548h-3p, hsa-miR-7152-5p, hsa-miR-548x-3p, hsa-miR-140-5p, hsa-miR-6073,
hsa-miR-615-3p, hsa-miR-362-5p, hsa-miR-1-3p, hsa-miR-129-5p, hsa-miR-26a-2-3p, hsa-miR-4478, hsa-miR-6867-5p, hsa-miR-6769b-3p, hsa-miR-1343-3p, hsa-miR-4775, hsa-miR-5699-3p, hsa-miR-6720-5p, hsa-miR-3140-5p, hsa-miR-26a-5p, hsa-miR-576-3p, hsa-miR-3929, hsa-miR-33a-3p, hsa-miR-130b-3p, hsa-miR-4755-3p, hsa-miR-4689, hsa-miR-25-3p, hsa-miR-5088-3p, hsa-miR-3916, hsa-miR-5702, hsa-miR-2116-3p,
hsa-miR-3160-3p, hsa-miR-128-3p, hsa-miR-30b-5p, hsa-miR-1224-5p, hsa-miR-7111-3p, hsa-miR-3120-3p, hsa-miR-619-5p, hsa-miR-6878-3p, hsa-miR-18a-3p, hsa-miR-7854-3p, hsa-miR-4781-3p, hsa-miR-4507, hsa-miR-106a-3p, hsa-miR-6813-5p, hsa-miR-454-3p, hsa-miR-4717-5p, hsa-miR-1270, hsa-miR-1224-3p, hsa-miR-3674, hsa-miR-92a-3p, hsa-miR-4699-3p, hsa-miR-6851-5p, hsa-miR-4670-5p, hsa-miR-6757-5p, hsa-miR-7704,
hsa-miR-151a-5p, hsa-miR-6799-5p, hsa-miR-4732-5p, hsa-miR-27b-5p, hsa-miR-302e, hsa-miR-548j-3p, hsa-miR-504-5p, hsa-miR-548z, hsa-miR-661, hsa-miR-124-3p, hsa-miR-4728-5p, hsa-miR-3143, hsa-miR-1255b-5p, hsa-miR-6829-3p, hsa-miR-4680-5p, hsa-miR-4446-5p, hsa-miR-769-5p, hsa-miR-6505-5p, hsa-miR-548g-5p, hsa-miR-29a-3p, hsa-miR-578, hsa-miR-6832-5p, hsa-miR-8073, hsa-miR-5571-5p, hsa-miR-4671-3p,
hsa-miR-3689b-3p, hsa-miR-4427, hsa-miR-5196-5p, hsa-miR-1539, hsa-miR-3202, hsa-miR-4534, hsa-miR-5699-5p, hsa-miR-1182, hsa-miR-6770-5p, hsa-miR-655-3p, hsa-miR-4430, hsa-miR-3940-5p, hsa-miR-4726-5p, hsa-miR-6508-3p, hsa-miR-145-5p, hsa-miR-6861-5p, hsa-miR-548ae-3p, hsa-miR-520b-3p, hsa-miR-221-5p, hsa-miR-1273h-5p, hsa-miR-629-5p, hsa-let-7b-5p, hsa-miR-1295b-3p, hsa-miR-3529-3p, hsa-miR-4251,
hsa-miR-383-3p, hsa-miR-186-3p, hsa-miR-30c-1-3p, hsa-miR-548bb-3p, hsa-miR-6744-3p, hsa-miR-373-5p, hsa-miR-653-5p, hsa-miR-372-5p, hsa-miR-6890-3p, hsa-miR-4524a-3p, hsa-miR-371a-5p, hsa-miR-1304-5p, hsa-miR-3973, hsa-miR-6729-3p, hsa-miR-4642, hsa-miR-548aq-3p, hsa-miR-6867-3p, hsa-miR-93-3p, hsa-miR-8071, hsa-miR-6764-5p, hsa-miR-122-5p, hsa-miR-548am-3p, hsa-miR-323a-3p, hsa-miR-8063, hsa-miR-92b-3p,
hsa-miR-520h, hsa-miR-4715-5p, hsa-miR-132-3p, hsa-miR-627-5p, hsa-miR-367-5p, hsa-miR-654-5p, hsa-miR-6750-5p, hsa-miR-5589-5p, hsa-miR-4640-5p, hsa-miR-6841-3p, hsa-miR-192-3p, hsa-miR-548c-3p, hsa-miR-5701, hsa-miR-302c-3p, hsa-miR-3189-5p, hsa-miR-613, hsa-miR-301b-3p, hsa-miR-130b-5p, hsa-miR-8065, hsa-miR-3125, hsa-miR-219a-1-3p, hsa-miR-3187-5p, hsa-miR-5693, hsa-miR-4797-5p, hsa-miR-548x-5p,
hsa-miR-4753-3p, hsa-miR-548f-5p, hsa-miR-590-5p, hsa-miR-29c-3p, hsa-miR-4433b-3p, hsa-miR-6820-3p, hsa-miR-374c-5p, hsa-miR-3923, hsa-miR-125a-3p, hsa-miR-141-3p, hsa-miR-302b-5p, hsa-miR-4758-3p, hsa-let-7e-5p, hsa-miR-372-3p, hsa-miR-149-5p, hsa-miR-6731-3p, hsa-miR-874-3p, hsa-miR-30d-5p, hsa-miR-548ah-3p, hsa-miR-3663-3p, hsa-miR-548aj-5p, hsa-miR-506-3p, hsa-miR-548t-5p, hsa-miR-4528, hsa-miR-571,
hsa-miR-15b-5p, hsa-miR-555, hsa-miR-4747-5p, hsa-miR-146a-5p, hsa-miR-130a-3p, hsa-miR-1468-3p, hsa-miR-30b-3p, hsa-miR-1236-5p, hsa-miR-3910, hsa-miR-3164, hsa-miR-6817-3p, hsa-miR-6839-3p, hsa-miR-125a-5p, hsa-miR-4516, hsa-let-7i-5p, hsa-miR-8082, hsa-miR-3121-3p, hsa-miR-627-3p, hsa-miR-6814-5p, hsa-miR-628-5p, hsa-miR-607, hsa-miR-6504-3p, hsa-let-7f-5p, hsa-miR-30c-5p, hsa-miR-937-5p,
hsa-miR-508-5p, hsa-miR-8055, hsa-miR-423-3p, hsa-miR-200b-3p, hsa-miR-302d-5p, hsa-miR-4757-5p, hsa-miR-3689c, hsa-miR-1183, hsa-miR-551b-5p, hsa-miR-4723-3p, hsa-miR-519c-3p, hsa-miR-4254, hsa-miR-26a-1-3p, hsa-miR-5584-5p, hsa-miR-17-5p, hsa-miR-135a-3p, hsa-miR-887-5p, hsa-miR-574-5p, hsa-miR-3140-3p, hsa-miR-6822-5p, hsa-miR-373-3p, hsa-miR-656-3p, hsa-miR-6732-3p, hsa-miR-615-5p, hsa-miR-19a-3p,
hsa-miR-185-3p, hsa-miR-1305, hsa-miR-3173-5p, hsa-miR-519b-3p, hsa-miR-3666, hsa-miR-200c-3p, hsa-miR-6807-5p, hsa-miR-4635, hsa-miR-1299, hsa-miR-150-5p, hsa-miR-4662a-5p, hsa-miR-4735-5p, hsa-miR-590-3p, hsa-miR-4710
